ARID2 (AT-rich interaction domain 2) (part 1 of 7)
Homo sapiens, GTRD 20.06

Method: at least one ChIP-seq meta-cluster of the factor in the promoter, -1000 to +100 bp from the transcription start site

Bound genes (19349):
7SK, A1BG, A1BG-AS1, A2M-AS1, AAAS, AACS, AADACP1, AADAT, AAGAB, AAK1, AAMDC, AAMP, AANAT, AAR2, AARD, AARS1, AARS2, AARSD1, AASDH, AASDHPPT, AATBC, AATF, ABALON, ABAT, ABCA1,
ABCA11P, ABCA15P, ABCA17P, ABCA2, ABCA3, ABCA4, ABCA5, ABCA7, ABCB10, ABCB4, ABCB6, ABCB7, ABCB8, ABCB9, ABCC1, ABCC10, ABCC11, ABCC12, ABCC3, ABCC4, ABCC5, ABCC5-AS1, ABCC8, ABCD1, ABCD2,
ABCD3, ABCD4, ABCE1, ABCF1, ABCF2, ABCF3, ABCG1, ABCG2, ABCG4, ABHD1, ABHD10, ABHD11, ABHD12, ABHD13, ABHD14A, ABHD14A-ACY1, ABHD14B, ABHD15, ABHD16A, ABHD17A, ABHD17B, ABHD17C, ABHD18, ABHD2, ABHD3,
ABHD4, ABHD5, ABHD6, ABHD8, ABI1, ABI2, ABITRAM, ABL1, ABL2, ABLIM1, ABLIM2, ABLIM3, ABR, ABRACL, ABRAXAS1, ABRAXAS2, ABT1, ABTB1, ABTB2, ABTB3, AC000035.1, AC000067.1, AC001226.1, AC002094.4, AC002128.1,
AC002310.2, AC002310.4, AC002368.1, AC002456.1, AC002470.1, AC003101.2, AC003102.1, AC004053.1, AC004148.1, AC004156.1, AC004160.1, AC004263.1, AC004466.1, AC004466.2, AC004471.1, AC004492.1, AC004528.2, AC004542.1, AC004702.1, AC004771.3, AC004771.4, AC004801.6, AC004803.1, AC004825.2, AC004832.5,
AC004839.2, AC004854.2, AC004882.2, AC004895.1, AC004908.2, AC004917.1, AC004975.2, AC005008.2, AC005046.1, AC005180.1, AC005180.2, AC005224.1, AC005229.4, AC005261.2, AC005288.1, AC005291.2, AC005323.2, AC005324.5, AC005332.1, AC005332.4, AC005339.1, AC005342.1, AC005486.1, AC005520.3, AC005520.5,
AC005523.1, AC005523.2, AC005540.1, AC005546.1, AC005562.1, AC005606.2, AC005609.4, AC005609.5, AC005614.1, AC005625.1, AC005674.2, AC005696.1, AC005696.2, AC005746.2, AC005759.1, AC005779.2, AC005785.1, AC005786.2, AC005789.1, AC005837.4, AC005920.1, AC005920.3, AC005944.1, AC005972.1, AC005972.3,
AC006026.3, AC006058.3, AC006076.1, AC006111.2, AC006115.1, AC006116.9, AC006213.2, AC006435.1, AC006435.3, AC006449.6, AC006460.1, AC006483.2, AC006504.7, AC006547.2, AC007029.1, AC007250.1, AC007292.2, AC007292.3, AC007375.3, AC007405.2, AC007405.3, AC007491.1, AC007493.2, AC007527.1, AC007563.2,
AC007566.1, AC007601.2, AC007637.1, AC007656.2, AC007663.3, AC007663.4, AC007686.3, AC007834.1, AC007849.1, AC007881.3, AC007922.1, AC007923.4, AC007938.3, AC007950.2, AC007952.4, AC007952.6, AC007953.1, AC008033.3, AC008115.1, AC008115.3, AC008250.2, AC008264.2, AC008403.3, AC008406.3, AC008438.2,
AC008440.3, AC008443.3, AC008443.4, AC008494.3, AC008507.2, AC008522.1, AC008543.5, AC008569.1, AC008572.1, AC008608.2, AC008622.2, AC008655.2, AC008667.3, AC008667.4, AC008686.1, AC008734.2, AC008735.2, AC008736.2, AC008738.1, AC008738.3, AC008742.1, AC008750.5, AC008760.2, AC008763.1, AC008764.5,
AC008764.6, AC008875.1, AC008894.1, AC008897.2, AC008897.3, AC008937.3, AC008957.3, AC008966.2, AC008993.3, AC009053.2, AC009065.1, AC009088.1, AC009088.2, AC009088.3, AC009093.4, AC009097.4, AC009118.2, AC009120.2, AC009126.1, AC009127.1, AC009133.2, AC009133.4, AC009148.1, AC009163.7, AC009242.1,
AC009309.1, AC009403.2, AC009495.3, AC009509.2, AC009522.1, AC009560.1, AC009570.1, AC009630.3, AC009686.2, AC009720.1, AC009812.1, AC009831.1, AC009961.1, AC010168.2, AC010198.1, AC010201.1, AC010205.1, AC010271.2, AC010319.3, AC010319.5, AC010320.1, AC010325.2, AC010326.3, AC010327.5, AC010335.1,
AC010336.1, AC010336.3, AC010422.2, AC010487.3, AC010504.1, AC010511.1, AC010525.1, AC010632.1, AC010654.1, AC010761.1, AC010761.2, AC010761.5, AC010761.6, AC010834.3, AC010907.2, AC010913.1, AC010973.2, AC010976.1, AC010980.1, AC010997.2, AC010997.3, AC010997.5, AC011389.2, AC011445.1, AC011445.2,
AC011450.1, AC011466.1, AC011474.2, AC011481.1, AC011491.3, AC011495.3, AC011498.1, AC011498.2, AC011498.6, AC011500.3, AC011511.3, AC011516.1, AC011586.1, AC011601.1, AC011753.2, AC011815.1, AC011891.2, AC012081.1, AC012150.1, AC012181.2, AC012184.1, AC012306.2, AC012307.1, AC012313.7, AC012313.9,
AC012358.3, AC012409.4, AC012442.2, AC012456.2, AC012485.1, AC012501.2, AC012508.2, AC012531.1, AC012557.1, AC012615.1, AC012615.4, AC012676.1, AC012676.3, AC013356.3, AC013394.1, AC013403.2, AC013480.1, AC013553.3, AC013565.3, AC013731.1, AC015712.1, AC015726.1, AC015726.2, AC015727.1, AC015795.1,
AC015802.4, AC015802.5, AC015813.1, AC015813.4, AC015845.2, AC015849.2, AC015871.4, AC015878.2, AC015908.4, AC015912.1, AC015912.3, AC015917.2, AC015967.1, AC016027.1, AC016027.3, AC016257.1, AC016405.2, AC016526.4, AC016588.1, AC016738.1, AC016773.1, AC016831.1, AC016876.3, AC017002.1, AC017002.5,
AC017083.1, AC017083.2, AC017100.1, AC017104.3, AC017116.1, AC018358.1, AC018558.1, AC018558.2, AC018653.1, AC018653.3, AC018693.1, AC018697.1, AC018730.1, AC018761.1, AC018761.3, AC018766.1, AC018926.2, AC019131.1, AC019197.1, AC019257.2, AC020558.1, AC020659.2, AC020765.2, AC020909.3, AC020910.5,
AC020922.4, AC020928.2, AC020934.2, AC020978.4, AC021016.2, AC021016.3, AC021188.1, AC021242.3, AC021491.1, AC021594.2, AC022001.3, AC022007.1, AC022098.2, AC022098.4, AC022113.1, AC022154.1, AC022167.2, AC022201.2, AC022364.1, AC022509.3, AC022509.4, AC022511.1, AC022613.2, AC022784.3, AC022916.1,
AC023137.1, AC023302.1, AC023389.1, AC023509.3, AC023669.1, AC023790.2, AC023813.1, AC024267.6, AC024575.1, AC024909.1, AC025048.1, AC025171.4, AC025259.1, AC025262.1, AC025280.1, AC025283.2, AC025287.2, AC025423.1, AC025423.4, AC025437.4, AC025442.1, AC025580.3, AC025754.1, AC025766.1, AC025857.2,
AC026124.2, AC026191.1, AC026202.2, AC026202.3, AC026401.1, AC026458.2, AC026471.1, AC026471.3, AC026620.1, AC026691.1, AC026740.1, AC026770.1, AC026785.3, AC026803.2, AC026954.3, AC027031.2, AC027088.1, AC027277.2, AC027307.1, AC027307.3, AC027601.4, AC027644.3, AC027682.4, AC027682.6, AC027801.1,
AC027801.3, AC027801.4, AC034102.3, AC034102.4, AC034102.6, AC034198.2, AC037459.3, AC040904.1, AC040914.1, AC040977.1, AC044839.3, AC044849.1, AC048341.2, AC048383.1, AC051619.6, AC051619.7, AC051619.8, AC051649.1, AC053503.5, AC055811.3, AC062015.1, AC064801.1, AC064807.3, AC064836.3, AC067750.1,
AC067930.1, AC068025.1, AC068205.2, AC068385.1, AC068389.2, AC068473.5, AC068580.1, AC068675.1, AC068722.2, AC068724.1, AC068790.6, AC068831.6, AC068987.2, AC069148.1, AC069185.1, AC069213.1, AC069287.2, AC073046.1, AC073050.1, AC073263.2, AC073314.1, AC073389.1, AC073508.3, AC073530.1, AC073842.1,
AC073842.2, AC073896.4, AC073896.5, AC073957.1, AC074032.1, AC074044.1, AC074050.2, AC074135.1, AC074212.1, AC074286.1, AC078802.1, AC078846.1, AC078850.2, AC078883.2, AC078905.1, AC078909.1, AC078909.2, AC078929.1, AC079174.1, AC079305.1, AC079305.3, AC079313.2, AC079328.2, AC079447.1, AC079610.1,
AC079834.2, AC080013.5, AC080075.1, AC080188.1, AC083843.2, AC083880.1, AC083900.1, AC084018.1, AC084018.2, AC084082.1, AC084116.1, AC084125.1, AC084809.1, AC084871.1, AC087164.1, AC087190.1, AC087239.1, AC087280.2, AC087289.2, AC087292.1, AC087388.1, AC087392.5, AC087393.2, AC087481.3, AC087521.3,
AC087623.2, AC087742.1, AC087749.2, AC087752.3, AC090023.2, AC090115.1, AC090206.1, AC090360.1, AC090527.3, AC090607.5, AC090617.1, AC090617.2, AC090826.2, AC090844.2, AC090912.1, AC090948.2, AC091045.1, AC091053.1, AC091062.1, AC091096.1, AC091133.1, AC091133.3, AC091180.3, AC091212.1, AC091271.1,
AC091564.2, AC091564.6, AC091588.1, AC091820.2, AC091965.1, AC092067.1, AC092069.1, AC092117.1, AC092119.2, AC092119.3, AC092143.2, AC092171.4, AC092279.1, AC092295.1, AC092431.1, AC092468.1, AC092567.1, AC092574.2, AC092634.4, AC092653.1, AC092667.1, AC092675.2, AC092687.2, AC092720.1, AC092807.2,
AC092807.3, AC092944.1, AC093152.1, AC093248.1, AC093334.1, AC093424.1, AC093484.2, AC093484.4, AC093503.1, AC093503.2, AC093512.1, AC093523.1, AC093591.2, AC093620.1, AC093627.3, AC093677.2, AC093702.1, AC093732.2, AC093752.2, AC093833.1, AC093904.1, AC093911.1, AC095057.2, AC096649.1, AC096677.2,
AC096711.2, AC097358.2, AC097372.1, AC097532.2, AC097534.1, AC097639.1, AC097641.2, AC097724.1, AC098484.2, AC098614.1, AC098850.2, AC098934.4, AC099066.1, AC099343.2, AC099508.1, AC099524.1, AC099681.2, AC099811.5, AC100778.2, AC100778.3, AC100793.2, AC100830.3, AC100835.1, AC103591.3, AC103691.2,
AC103724.3, AC103808.3, AC103952.1, AC104116.1, AC104118.1, AC104123.1, AC104135.1, AC104187.1, AC104389.5, AC104472.1, AC104506.1, AC104532.2, AC104564.2, AC104564.3, AC104564.4, AC104662.2, AC104695.4, AC104758.2, AC104794.5, AC105020.6, AC105046.1, AC105137.2, AC105219.2, AC105429.1, AC106028.2,
AC106028.4, AC106028.5, AC106739.1, AC106782.5, AC106789.1, AC106791.2, AC106795.3, AC106799.1, AC106820.4, AC106874.1, AC107241.1, AC107308.1, AC108002.1, AC108067.1, AC108134.2, AC108142.1, AC108449.3, AC108482.1, AC108673.3, AC108727.1, AC108751.4, AC109322.1, AC109347.2, AC109454.2, AC110285.5,
AC110285.6, AC110769.1, AC110769.2, AC110792.3, AC112211.1, AC112220.2, AC112236.2, AC112907.3, AC114271.1, AC114316.1, AC114488.3, AC114489.1, AC114730.1, AC114803.1, AC114956.1, AC114956.3, AC115618.1, AC115618.2, AC116025.2, AC116036.2, AC116351.2, AC116366.1, AC116667.1, AC116913.1, AC117383.1,
AC117386.1, AC117394.2, AC117500.3, AC117944.1, AC118553.1, AC118754.2, AC118755.1, AC118755.2, AC120024.1, AC120114.2, AC120498.9, AC121338.2, AC121761.2, AC121764.1, AC123595.1, AC123595.2, AC123912.1, AC124057.1, AC124066.1, AC124067.4, AC124283.1, AC124944.1, AC125257.2, AC125494.1, AC125603.1,
AC125611.3, AC125613.1, AC126118.1, AC126407.1, AC126696.1, AC126755.3, AC126763.1, AC127002.2, AC127024.4, AC127024.5, AC127496.3, AC127496.4, AC127522.1, AC127537.1, AC128687.2, AC129492.2, AC130343.2, AC130371.2, AC131212.1, AC131235.3, AC132825.3, AC132872.1, AC132872.2, AC132872.3, AC133485.3,
AC133550.2, AC133550.3, AC133552.5, AC133919.1, AC134043.2, AC134349.1, AC134682.1, AC134772.1, AC135048.2, AC135048.3, AC135050.4, AC135050.5, AC135178.4, AC135279.4, AC136475.4, AC136698.1, AC137590.1, AC137590.2, AC137630.3, AC137834.2, AC138028.6, AC138207.4, AC138393.3, AC138466.1, AC138811.1,
AC138932.2, AC139149.1, AC139530.1, AC139530.3, AC139795.2, AC139887.1, AC140725.1, AC142086.1, AC142472.1, AC144450.1, AC144831.1, AC144836.1, AC145124.1, AC145207.2, AC145207.6, AC145285.3, AC145285.6, AC145423.3, AC147067.1, AC211476.2, AC231533.1, AC233280.1, AC233702.9, AC233728.1, AC233992.1,
AC233992.3, AC234772.2, AC239799.1, AC239800.2, AC242426.2, AC242426.3, AC242842.1, AC243547.2, AC243571.2, AC243585.2, AC243829.1, AC244453.2, AC244517.9, AC245014.1, AC245014.3, AC245041.2, AC245052.1, AC245140.2, AC245884.8, AC246785.3, AC254629.1, AC254633.1, ACAA1, ACAA2, ACACA,
ACACB, ACAD10, ACAD11, ACAD8, ACAD9, ACADL, ACADM, ACADS, ACADSB, ACADVL, ACAN, ACAP1, ACAP2, ACAP3, ACAT1, ACAT2, ACBD3, ACBD4, ACBD5, ACBD7, ACCS, ACD, ACER2, ACER3, ACHE,
ACIN1, ACKR2, ACLY, ACO1, ACO2, ACOT1, ACOT11, ACOT12, ACOT13, ACOT2, ACOT7, ACOT8, ACOT9, ACOX1, ACOX3, ACP1, ACP2, ACP3, ACP6, ACRBP, ACSF2, ACSF3, ACSL1, ACSL3, ACSL4,
ACSL5, ACSL6, ACSM1, ACSS2, ACSS3, ACTA2, ACTB, ACTG1, ACTG1P25, ACTL6A, ACTL6B, ACTL8, ACTMAP, ACTN1, ACTN1-DT, ACTN2, ACTN3, ACTN4, ACTR10, ACTR1A, ACTR1B, ACTR2, ACTR3, ACTR3B, ACTR3C,
ACTR5, ACTR6, ACTR8, ACVR1, ACVR1B, ACVR1C, ACVR2A, ACVR2B, ACVR2B-AS1, ACY1, ACYP1, ACYP2, AD000671.3, ADA, ADAM10, ADAM11, ADAM15, ADAM17, ADAM19, ADAM2, ADAM22, ADAM23, ADAM29, ADAM32, ADAM8,
ADAM9, ADAMTS1, ADAMTS10, ADAMTS14, ADAMTS15, ADAMTS16, ADAMTS16-DT, ADAMTS17, ADAMTS19, ADAMTS20, ADAMTS3, ADAMTS5, ADAMTS6, ADAMTS7, ADAMTSL2, ADAMTSL3, ADAMTSL4, ADAMTSL4-AS2, ADAMTSL5, ADAP1, ADAP2, ADAR, ADARB1, ADARB2, ADAT1,
ADAT2, ADAT3, ADCK1, ADCK2, ADCK5, ADCY1, ADCY10P1, ADCY3, ADCY5, ADCY6, ADCY6-DT, ADCY7, ADCY9, ADCYAP1, ADCYAP1R1, ADD1, ADD2, ADD3, ADD3-AS1, ADGRA1, ADGRA2, ADGRA3, ADGRA3P1, ADGRB2, ADGRB3,
ADGRE2, ADGRE3, ADGRE5, ADGRF3, ADGRF4, ADGRG1, ADGRG2, ADGRG5, ADGRG6, ADGRL1, ADGRL1-AS1, ADGRL2, ADGRL3, ADGRV1, ADH5, ADHFE1, ADI1, ADIG, ADIPOR1, ADIPOR2, ADIRF, ADISSP, ADK, ADM, ADM2,
ADM5, ADNP, ADNP-AS1, ADNP2, ADO, ADORA1, ADORA2A, ADORA2B, ADPGK, ADPGK-AS1, ADPRHL1, ADPRM, ADPRS, ADRA1A, ADRA1B, ADRA1D, ADRA2A, ADRA2B, ADRA2C, ADRB1, ADRM1, ADSL, ADSS1, ADSS2, AEBP1,
AEBP2, AEN, AF001548.2, AF067845.5, AF111167.1, AF111169.2, AF129075.2, AF129408.1, AF131216.4, AF213884.3, AFAP1, AFAP1L1, AFAP1L2, AFDN, AFF1, AFF2, AFF3, AFF4, AFF4-DT, AFG1L, AFG2A, AFG2B, AFG3L1P, AFG3L2, AFMID,
AFTPH, AGA, AGAP1, AGAP2, AGAP2-AS1, AGAP3, AGBL2, AGBL3, AGBL4, AGBL4-AS1, AGBL5, AGBL5-AS1, AGER, AGFG1, AGFG2, AGGF1, AGK, AGK-DT, AGL, AGO1, AGO2, AGO3, AGO4, AGPAT1, AGPAT2,
AGPAT3, AGPAT4, AGPAT5, AGPS, AGPS-DT, AGR2, AGRN, AGTPBP1, AGTR1, AGTRAP, AHCTF1, AHCY, AHCYL1, AHCYL2, AHDC1, AHI1, AHI1-DT, AHNAK, AHNAK2, AHR, AHRR, AHSA1, AHSA2P, AIDA, AIF1L,
AIFM1, AIG1, AIMP1, AIMP2, AIP, AIRIM, AJ003147.1, AJ003147.2, AJ009632.2, AJM1, AJUBA, AK1, AK2, AK3, AK4, AK5, AK6, AK7, AK8, AK9, AKAIN1, AKAP1, AKAP1-DT, AKAP10, AKAP11,
AKAP12, AKAP13, AKAP17A, AKAP2, AKAP3, AKAP5, AKAP6, AKAP7, AKAP8, AKAP8L, AKAP9, AKIP1, AKIRIN1, AKIRIN2, AKNAD1, AKR1A1, AKR1B1, AKR1C3, AKR1D1, AKR1E2, AKR7A2, AKT1, AKT1S1, AKT2, AKT3,
AKTIP, AL008635.1, AL008718.2, AL008726.1, AL020996.1, AL020997.2, AL021408.1, AL021578.1, AL021707.1, AL021707.3, AL021707.5, AL021878.2, AL022157.1, AL022311.1, AL022313.2, AL022328.1, AL023584.1, AL023653.1, AL023693.1, AL023803.3, AL023806.1, AL023881.1, AL031432.3, AL031600.3, AL031663.3,
AL031665.2, AL031705.1, AL031709.1, AL031710.2, AL031772.1, AL031775.1, AL031848.2, AL031963.1, AL033528.2, AL034374.1, AL034428.1, AL034548.1, AL034550.1, AL035420.3, AL035425.2, AL035458.2, AL035658.1, AL035701.1, AL049539.1, AL049597.2, AL049780.2, AL049796.1, AL049840.4, AL049870.3, AL049874.3,
AL050343.2, AL050343.3, AL050403.2, AL078587.1, AL078612.1, AL080276.2, AL096701.3, AL096828.3, AL109614.1, AL109811.4, AL109923.1, AL109976.1, AL117332.1, AL117335.1, AL117341.1, AL117350.1, AL118522.1, AL118558.3, AL121578.3, AL121759.2, AL121761.1, AL121772.3, AL121790.2, AL121820.2, AL121906.1,
AL121944.1, AL121970.1, AL121987.1, AL122125.1, AL132642.1, AL132711.1, AL132857.1, AL132989.1, AL133297.1, AL133304.1, AL133304.3, AL133330.1, AL133346.1, AL133396.2, AL133481.1, AL133551.1, AL135818.2, AL135905.1, AL136115.1, AL136115.2, AL136131.3, AL136172.1, AL136301.1, AL136309.4, AL137009.1,
AL137026.1, AL137060.3, AL137802.2, AL137856.1, AL138760.1, AL138762.1, AL138767.1, AL138831.1, AL138831.2, AL138885.2, AL138895.1, AL138963.4, AL138966.2, AL138995.1, AL139035.1, AL139099.1, AL139099.2, AL139099.4, AL139246.5, AL139286.2, AL139288.1, AL139317.3, AL139384.2, AL139412.1, AL139424.1,
AL157392.3, AL157400.5, AL157813.1, AL157888.1, AL157904.1, AL158151.3, AL158152.2, AL158211.3, AL158835.2, AL158847.1, AL160006.1, AL160291.1, AL160313.1, AL160408.2, AL160411.1, AL161421.1, AL161668.1, AL161669.1, AL161729.1, AL161756.1, AL161772.1, AL161785.3, AL161937.1, AL162171.1, AL162231.2,
AL162258.2, AL162274.1, AL162311.3, AL162386.2, AL162412.1, AL162426.1, AL162497.1, AL162591.2, AL162595.2, AL162713.1, AL163051.2, AL163953.1, AL352979.2, AL353622.2, AL353708.1, AL353708.3, AL353732.1, AL353771.1, AL353801.3, AL353803.4, AL354811.1, AL354836.1, AL354892.1, AL354892.2, AL354919.1,
AL354919.2, AL355001.2, AL355075.4, AL355297.2, AL355297.3, AL355490.2, AL355802.3, AL356019.1, AL356055.1, AL356310.1, AL356441.1, AL356481.3, AL356488.2, AL356859.1, AL357033.3, AL357078.1, AL357127.1, AL357140.2, AL357314.1, AL357514.1, AL358472.4, AL358473.1, AL358781.1, AL358790.1, AL358933.1,
AL359182.1, AL359232.1, AL359258.2, AL359397.1, AL359532.1, AL359710.1, AL359711.2, AL359764.1, AL359878.1, AL360181.1, AL360182.2, AL360268.1, AL360268.2, AL365181.4, AL365295.1, AL365330.1, AL365436.2, AL390066.1, AL390208.1, AL390816.2, AL390860.1, AL390866.1, AL391069.1, AL391069.3, AL391095.3,
AL391262.1, AL391335.1, AL391834.1, AL391834.2, AL392046.1, AL392172.1, AL442067.1, AL442128.2, AL445490.1, AL445685.1, AL449266.1, AL449423.1, AL450344.3, AL450992.1, AL451085.1, AL512274.1, AL512288.1, AL512380.2, AL512408.1, AL512598.1, AL512604.3, AL512625.2, AL513122.2, AL513165.1, AL513211.1,
AL513218.1, AL513320.1, AL583722.1, AL583722.2, AL589990.1, AL590133.1, AL590705.1, AL590714.1, AL590787.1, AL590867.1, AL591167.1, AL591212.1, AL591222.1, AL591845.1, AL591895.1, AL592071.1, AL592078.1, AL592166.1, AL592211.1, AL592295.4, AL592494.2, AL596087.3, AL596094.1, AL596247.1, AL596325.2,
AL603832.1, AL603840.1, AL627171.1, AL627230.2, AL627230.4, AL645608.1, AL645608.2, AL645608.7, AL645608.8, AL645924.1, AL645939.4, AL645941.1, AL645941.3, AL662797.1, AL662844.4, AL662884.1, AL663074.1, AL672277.1, AL691403.2, AL691432.2, AL731577.2, AL732292.2, AL732314.6, AL807740.1, AL807752.3,
AL844908.2, AL928654.2, AL929472.3, ALAD, ALAS1, ALCAM, ALDH16A1, ALDH18A1, ALDH1A2, ALDH1A3, ALDH1A3-AS1, ALDH1B1, ALDH1L2, ALDH2, ALDH3A1, ALDH3A2, ALDH3B1, ALDH3B2, ALDH4A1, ALDH5A1, ALDH6A1, ALDH7A1, ALDH9A1, ALDOA, ALDOC,
ALG1, ALG10, ALG10B, ALG11, ALG12, ALG13, ALG14, ALG1L1P, ALG1L9P, ALG2, ALG3, ALG5, ALG6, ALG8, ALG9, ALK, ALKAL1, ALKAL2, ALKBH1, ALKBH2, ALKBH3, ALKBH3-AS1, ALKBH4, ALKBH5, ALKBH6,
ALKBH7, ALKBH8, ALMS1, ALOX12, ALOX12B, ALOXE3, ALPK1, ALPK2, ALPL, ALS2, ALS2CL, ALX4, ALYREF, AMACR, AMBP, AMBRA1, AMD1, AMDHD1, AMDHD2, AMER1, AMER3, AMFR, AMH, AMIGO1, AMIGO2,
AMIGO3, AMMECR1, AMMECR1L, AMN1, AMN1-AS1, AMOT, AMOTL1, AMOTL2, AMPD2, AMPD3, AMPH, AMT, AMZ2, AMZ2P1, ANAPC1, ANAPC10, ANAPC11, ANAPC13, ANAPC15, ANAPC16, ANAPC2, ANAPC4, ANAPC5, ANAPC7, ANG,
ANGEL1, ANGEL2, ANGPT1, ANGPTL1, ANGPTL2, ANGPTL4, ANGPTL6, ANK1, ANK2, ANK3, ANKAR, ANKDD1A, ANKDD1B, ANKEF1, ANKFN1, ANKFY1, ANKH, ANKHD1, ANKHD1-DT, ANKHD1-EIF4EBP3, ANKIB1, ANKLE2, ANKMY1, ANKMY2, ANKRA2,
ANKRD1, ANKRD10, ANKRD11, ANKRD11-AS2, ANKRD12, ANKRD13A, ANKRD13B, ANKRD13C, ANKRD13C-DT, ANKRD13D, ANKRD16, ANKRD17, ANKRD17-DT, ANKRD18B, ANKRD19P, ANKRD2, ANKRD20A18P, ANKRD20A3P, ANKRD20A5P, ANKRD23, ANKRD24, ANKRD26, ANKRD27, ANKRD28, ANKRD29,
ANKRD31, ANKRD33B, ANKRD34A, ANKRD34B, ANKRD34C-AS1, ANKRD35, ANKRD36, ANKRD36B, ANKRD36C, ANKRD37, ANKRD39, ANKRD40, ANKRD42, ANKRD42-DT, ANKRD44, ANKRD46, ANKRD49, ANKRD50, ANKRD52, ANKRD53, ANKRD54, ANKRD55-AS1, ANKRD6, ANKRD63, ANKRD65,
ANKRD7, ANKRD9, ANKS1A, ANKS1B, ANKS3, ANKS6, ANKUB1, ANKZF1, ANLN, ANO1, ANO10, ANO2, ANO3, ANO4, ANO6, ANO7, ANO8, ANP32A, ANP32AP1, ANP32B, ANP32E, ANTKMT, ANTXR1, ANTXR2, ANXA1,
ANXA11, ANXA2, ANXA2R, ANXA2R-AS1, ANXA3, ANXA4, ANXA5, ANXA6, ANXA7, ANXA8L1, ANXA9, AOPEP, AOX1, AP000254.2, AP000347.2, AP000350.5, AP000439.3, AP000547.3, AP000640.1, AP000692.2, AP000721.2, AP000757.2, AP000763.4, AP000769.2, AP000777.2,
AP000781.1, AP000864.1, AP000892.1, AP000892.3, AP000894.4, AP000911.1, AP000936.1, AP001025.1, AP001062.1, AP001062.2, AP001062.3, AP001107.2, AP001107.3, AP001107.5, AP001157.1, AP001160.2, AP001160.3, AP001172.1, AP001172.2, AP001178.1, AP001189.3, AP001267.1, AP001267.2, AP001267.4, AP001269.4,
AP001363.2, AP001412.1, AP001429.1, AP001432.1, AP001437.1, AP001453.1, AP001458.1, AP001469.3, AP001496.2, AP001619.1, AP001628.1, AP001781.1, AP001972.4, AP002358.1, AP002433.1, AP002478.2, AP002770.1, AP002807.1, AP003064.2, AP003068.1, AP003068.3, AP003071.1, AP003096.1, AP003306.2, AP003419.2,
AP003419.3, AP003550.1, AP004609.3, AP005120.1, AP005137.2, AP005264.1, AP005328.1, AP005329.3, AP005432.2, AP005901.2, AP006287.2, AP006621.1, AP006623.1, AP1AR, AP1B1, AP1G1, AP1G2, AP1M1, AP1M2, AP1S1, AP1S2, AP1S3, AP2A1, AP2A2, AP2B1,
AP2M1, AP2S1, AP3B1, AP3B2, AP3D1, AP3M1, AP3M2, AP3S1, AP3S2, AP4B1, AP4E1, AP4M1, AP4S1, AP5B1, AP5M1, AP5S1, AP5Z1, APAF1, APBA1, APBA2, APBA3, APBB1, APBB2, APBB3, APC,
APC2, APCDD1, APEH, APEX1, APEX2, APH1A, APH1B, API5, APIP, APLF, APLN, APLP1, APLP2, APMAP, APOA1, APOBEC3B, APOBEC3C, APOBEC3D, APOBEC3F, APOBEC3G, APOBEC4, APOC1, APOE, APOL1, APOL2,
APOL3, APOL6, APOLD1, APOM, APOO, APOOL, APP, APP-DT, APPBP2, APPL1, APPL2, APRT, APTR, APTX, AQP11, AQP4, AQP6, AQP7, AQR, ARAF, ARAP1, ARAP2, ARAP2-AS1, ARAP3, ARB2A,
ARC, ARCN1, AREG, AREL1, ARF1, ARF3, ARF4, ARF5, ARF6, ARFGAP1, ARFGAP2, ARFGAP3, ARFGEF1, ARFGEF1-DT, ARFGEF2, ARFGEF3, ARFIP1, ARFIP2, ARFRP1, ARG2, ARGLU1, ARHGAP1, ARHGAP10, ARHGAP11A, ARHGAP11B-DT,
ARHGAP12, ARHGAP17, ARHGAP18, ARHGAP19, ARHGAP19-SLIT1, ARHGAP20, ARHGAP21, ARHGAP22, ARHGAP23, ARHGAP26, ARHGAP27, ARHGAP28, ARHGAP29, ARHGAP29-AS1, ARHGAP31-AS1, ARHGAP32, ARHGAP33, ARHGAP4, ARHGAP40, ARHGAP42, ARHGAP42-AS1, ARHGAP44, ARHGAP45, ARHGAP5, ARHGAP6,
ARHGAP8, ARHGAP9, ARHGDIA, ARHGDIG, ARHGEF1, ARHGEF10, ARHGEF10L, ARHGEF11, ARHGEF12, ARHGEF16, ARHGEF17, ARHGEF18, ARHGEF19, ARHGEF2, ARHGEF2-AS1, ARHGEF2-AS2, ARHGEF25, ARHGEF26, ARHGEF26-AS1, ARHGEF28, ARHGEF3, ARHGEF37, ARHGEF39, ARHGEF4, ARHGEF4-AS1,
ARHGEF40, ARHGEF6, ARHGEF7, ARHGEF9, ARID1A, ARID1B, ARID2, ARID3A, ARID3B, ARID3C, ARID4A, ARID4B, ARID5A, ARID5B, ARIH1, ARIH2, ARIH2OS, ARK2C, ARK2N, ARL1, ARL10, ARL13B, ARL14EP, ARL14EPP1, ARL15,
ARL16, ARL2, ARL2-SNX15, ARL2BP, ARL3, ARL4A, ARL4C, ARL4D, ARL5A, ARL5B, ARL5C, ARL6, ARL6IP1, ARL6IP4, ARL6IP5, ARL6IP6, ARL8A, ARL8B, ARL9, ARMC1, ARMC10, ARMC12, ARMC2, ARMC3, ARMC5,
ARMC6, ARMC7, ARMC8, ARMC9, ARMCX2, ARMCX3, ARMCX4, ARMCX5, ARMCX5-GPRASP2, ARMCX6, ARMH1, ARMH3, ARMH4, ARNT, ARNT2, ARNT2-DT, ARPC1A, ARPC1B, ARPC2, ARPC3, ARPC4, ARPC4-TTLL3, ARPC5, ARPC5L, ARPIN,
ARPIN-AP3S2, ARPP19, ARRB1, ARRB2, ARRDC1, ARRDC1-AS1, ARRDC2, ARRDC3, ARRDC3-AS1, ARRDC4, ARSA, ARSB, ARSD, ARSG, ARSJ, ARSK, ART5, ARTN, ARV1, ARVCF, ASAH1, ASAH2B, ASAP1, ASAP2, ASAP3,
ASB1, ASB13, ASB14, ASB16-AS1, ASB6, ASB7, ASB8, ASCC1, ASCC2, ASCC3, ASCL1, ASF1A, ASF1B, ASGR1, ASH1L, ASH2L, ASIC1, ASIC2, ASIC3, ASL, ASNS, ASNSD1, ASPDH, ASPH, ASPHD1,
ASPHD2, ASPM, ASPNAT, ASPSCR1, ASRGL1, ASS1, ASTE1, ASTL, ASTN2, ASXL1, ASXL2, ASXL3, ATAD1, ATAD2, ATAD2B, ATAD3A, ATAD3B, ATAD3C, ATAD5, ATAT1, ATE1, ATF1, ATF2, ATF3, ATF4,
ATF5, ATF6, ATF6-DT, ATF6B, ATF7, ATF7-NPFF, ATF7IP, ATF7IP2, ATG10, ATG101, ATG12, ATG13, ATG14, ATG16L1, ATG16L2, ATG2A, ATG2B, ATG3, ATG4A, ATG4B, ATG4C, ATG4D, ATG5, ATG7, ATG9A,
ATG9B, ATIC, ATL1, ATL2, ATL3, ATM, ATMIN, ATN1, ATOH1, ATOH8, ATOSA, ATOSB, ATOX1, ATP10A, ATP10D, ATP11A, ATP11B, ATP11C, ATP12A, ATP13A1, ATP13A2, ATP13A3, ATP13A4, ATP1A1, ATP1A1-AS1,
ATP1A3, ATP1B1, ATP1B2, ATP1B3, ATP23, ATP2A1, ATP2A1-AS1, ATP2A2, ATP2A3, ATP2B1, ATP2B1-AS1, ATP2B4, ATP2C1, ATP4A, ATP5F1A, ATP5F1B, ATP5F1C, ATP5F1D, ATP5F1E, ATP5IF1, ATP5MC1, ATP5MC2, ATP5MC3, ATP5ME, ATP5MF,
ATP5MF-PTCD1, ATP5MG, ATP5MJ, ATP5MK, ATP5PB, ATP5PD, ATP5PDP1, ATP5PF, ATP5PO, ATP6AP1, ATP6AP1-DT, ATP6AP2, ATP6V0A1, ATP6V0A2, ATP6V0A4, ATP6V0B, ATP6V0C, ATP6V0CP3, ATP6V0D1, ATP6V0D1-DT, ATP6V0E1, ATP6V0E2, ATP6V0E2-AS1, ATP6V1A, ATP6V1B1-AS1,
ATP6V1B2, ATP6V1C1, ATP6V1C2, ATP6V1D, ATP6V1E1, ATP6V1E2, ATP6V1F, ATP6V1G1, ATP6V1G1P5, ATP6V1G2, ATP6V1G2-DDX39B, ATP6V1H, ATP7A, ATP7B, ATP8A1, ATP8A2, ATP8B1, ATP8B1-AS1, ATP8B2, ATP8B3, ATP9A, ATP9B, ATPAF1, ATPAF2, ATPSCKMT,
ATR, ATRAID, ATRN, ATRNL1, ATRX, ATXN10, ATXN1L, ATXN2, ATXN2-AS, ATXN2L, ATXN3, ATXN7, ATXN7L1, ATXN7L2, ATXN7L3, ATXN7L3-AS1, ATXN7L3B, AUH, AUNIP, AUP1, AURKA, AURKAIP1, AURKB, AUTS2, AVEN,
AVIL, AVL9, AVPI1, AXDND1, AXIN1, AXIN2, AXL, AZGP1, AZGP1P1, AZGP1P2, AZI2, AZIN1, AZIN2, B2M, B3GALNT1, B3GALNT2, B3GALT1-AS1, B3GALT2, B3GALT4, B3GALT5, B3GALT5-AS1, B3GALT6, B3GALT9, B3GAT1, B3GAT2,
B3GAT3, B3GLCT, B3GNT2, B3GNT4, B3GNT5, B3GNT7, B3GNT8, B3GNT9, B4GALNT1, B4GALNT3, B4GALNT4, B4GALT1, B4GALT1-AS1, B4GALT2, B4GALT3, B4GALT4, B4GALT5, B4GALT6, B4GALT7, B4GAT1, B4GAT1-DT, B9D1, B9D2, BAALC, BABAM1,
BABAM2, BACC1, BACE1, BACE2, BACH2, BAD, BAG1, BAG2, BAG3, BAG4, BAG5, BAG6, BAHCC1, BAHD1, BAIAP2, BAIAP2-DT, BAIAP2L1, BAIAP3, BAK1, BAMBI, BANF1, BANP, BAP1, BARD1, BARHL1,
BARHL2, BARX2, BASP1, BASP1-AS1, BATF, BATF2, BATF3, BAX, BAZ1A, BAZ1A-AS1, BAZ1B, BAZ2A, BAZ2B, BAZ2B-AS1, BBC3, BBIP1, BBLN, BBOF1, BBS1, BBS10, BBS12, BBS2, BBS4, BBS5, BBS7,
BBS7-DT, BBS9, BBX, BCAM, BCAN-AS2, BCAP29, BCAP31, BCAR1, BCAR3, BCAS1, BCAS2, BCAS3, BCAS4, BCAT1, BCAT2, BCCIP, BCDIN3D, BCDIN3D-AS1, BCKDHA, BCKDHB, BCKDK, BCL10, BCL11A, BCL11B, BCL2,
BCL2L1, BCL2L11, BCL2L12, BCL2L13, BCL2L14, BCL2L2, BCL2L2-PABPN1, BCL3, BCL6, BCL6B, BCL7A, BCL7B, BCL7C, BCL9, BCL9L, BCLAF1, BCO1, BCO2, BCOR, BCORL1, BCR, BCRP2, BCRP8, BCS1L, BCYRN1,
BDH2, BDKRB1, BDKRB2, BDNF, BDNF-AS, BDP1, BEAN1, BECN1, BEND3, BEND6, BEND7, BEST1, BEST2, BET1, BET1L, BEX2, BEX3, BEX4, BFAR, BFSP1, BFSP2-AS1, BGLAP, BHLHA15, BHLHE40, BHLHE40-AS1,
BHLHE41, BICC1, BICD1, BICD1-AS1, BICD2, BICDL1, BICDL2, BICRA, BICRA-AS2, BICRAL, BID, BIK, BIN1, BIN3, BIRC2, BIRC3, BIRC5, BIRC6, BIVM, BKGD, BLCAP, BLID, BLM, BLMH, BLOC1S1,
BLOC1S2, BLOC1S3, BLOC1S5, BLOC1S5-TXNDC5, BLOC1S6, BLTP1, BLTP2, BLTP3A, BLTP3B, BLTP3B-DT, BLVRA, BLVRB, BLZF1, BMAL1, BMAL2, BMERB1, BMF, BMI1, BMP1, BMP2, BMP2K, BMP2K-DT, BMP3, BMP4, BMP5,
BMP6, BMP7, BMP8A, BMP8B, BMPER, BMPR1A, BMPR1B, BMPR2, BMS1, BMS1P22, BMS1P4, BMS1P4-AGAP5, BNC2, BNC2-AS1, BNIP1, BNIP2, BNIP3, BNIP3L, BOC, BOD1, BOD1L1, BOK, BOLA1, BOLA2P3, BOLA3,
BOLA3-DT, BOP1, BORA, BORCS5, BORCS7, BORCS8, BPGM, BPHL, BPIFA4P, BPNT1, BPNT2, BPTF, BRAF, BRAP, BRAT1, BRCA1, BRCA2, BRCC3, BRD1, BRD10, BRD2, BRD3, BRD3OS, BRD4, BRD7,
BRD8, BRD9, BRD9P1, BRF1, BRF2, BRI3, BRI3BP, BRICD5, BRINP1, BRINP2, BRINP3, BRINP3-DT, BRIP1, BRIX1, BRK1, BRME1, BRMS1, BRMS1L, BROX, BRPF1, BRPF3, BRSK1, BRSK2, BRWD1, BRWD3
